# regulation of ecdysteroid metabolic process (GO:0007553)

Organism: Drosophila melanogaster
Source: FlyEnrichr library GO Biological Process GeneRIF
Set type: genes linked to the term through PubMed papers that mention both

Genes (19):
Alas, ban, br, Camp, cg, chinmo, Cyp6g2, Cyp6u1, DopEcR, EcR, Ilp8, Lgr3, Nadk1b, Nos, Nup98-96, prd, Sgs3, wts, yki
